# DSC3

Organism: Homo sapiens
Source: miEAA, NPInter mature

microRNAs (18):
- hsa-miR-3120-3p
- hsa-miR-548p
- hsa-miR-204-5p
- hsa-miR-33a-3p
- hsa-miR-944
- hsa-miR-34a-3p
- hsa-miR-137-3p
- hsa-miR-4273
- hsa-miR-211-5p
- hsa-miR-545-3p
- hsa-miR-549a-3p
- hsa-miR-410-3p
- hsa-miR-2054
- hsa-miR-889-3p
- hsa-miR-129-2-3p
- hsa-miR-2355-5p
- hsa-miR-216b-5p
- hsa-miR-33b-3p
